clathrin binding
Gallus gallus, Gene Ontology annotations

Binding to a clathrin heavy or light chain, the main components of the coat of coated vesicles and coated pits, and which also occurs in synaptic vesicles.

Identifier: GO:0030276
Parent terms: is a protein binding
Child terms with annotated genes: clathrin heavy chain binding (10); clathrin light chain binding (6)
Aspect: molecular function
Evidence codes: IBA biological aspect of ancestor; IEA electronic annotation

Genes annotated directly (6):
- AFTPH (aftiphilin): enables, IEA; IBA
- AP2B1 (adaptor related protein complex 2 beta 1 subunit): enables, IEA; IBA
- CLBA1 (clathrin binding box of aftiphilin containing 1): enables, IEA; IBA
- DNAJC6 (DnaJ heat shock protein family (Hsp40) member C6): enables, IBA
- EPN2 (epsin 2): enables, IBA
- GAK (cyclin G associated kinase): enables, IBA

Genes annotated directly: enables, IBA; IEA (4):
TOM1L2, TOM1, CLINT1, TOM1L1

Genes annotated directly: enables, IEA (13):
AP1B1 AP4B1 CD2AP HIP1 HIP1R LDLRAP1 LRRK2 PICALM PICALML PIK3C2A SMAP1 SNAP91 SYT6

Further genes annotated to more specific terms (10):
- HMP19 (HMP19 protein)
- GPR107 (G protein-coupled receptor 107)
- LRP1 (LDL receptor related protein 1)
- LMBRD1 (LMBR1 domain containing 1)
- CEMIP (cell migration inducing hyaluronan binding protein)
- CLTA (clathrin light chain A)
- CLTCL1 (clathrin, heavy chain-like 1)
- NSG1 (neuronal vesicle trafficking associated 1)
- CLTC (clathrin heavy chain)
- CLTB (clathrin light chain B)
